LEF1 (lymphoid enhancer binding factor 1)
Homo sapiens, ChEA3 tissue library, lymphatic

Content: genes co-expressed with the factor in samples of this tissue

Co-expressed genes (300):
OR10T2, CHRNA3, TSHR, AOX2P, CYP2U1, AOX3P, ARPP21, UGT3A2, MYB, SLC7A3, CD1A, PITPNM2, SATB1, MAP1A, ELOVL4, RPL17P3, RPL7P45, EI24P2, TRAJ40, TFDP2, PLCL1, PTCRA, CALN1, TRAJ13, TCF12,
TRBV12-4, GPRASP3P1, DNTT, ZNF280D, TRBV5-7, NMNAT1P1, TRAJ38, TRBV30, MTCO2P1, OPALIN, OR10T1P, CEP128, CCDC171, TRAJ11, RAD23BP1, USP32P3, TENM1, TRAJ5, GAPDHP37, SCAI, PXYLP1, NREP, BHLHE23, SH3GL3, BCL11B,
CD8B2, AC007253.1, MCHR1, RAG2, TRBV15, CD1B, RP11-114N19.5, SH2D7, TRBV7-2, IGHVIII-38-1, H2BC27P, CD1E, VWC2L, IGHVII-43-1D, H2BC14, ABCF2P2, OR10K2, MTA3, GALNT7, SRY, IGHV3-19, MED13L, EPHB6, GAL3ST4, KRT18P29,
TRBC2, H2BC18, TRBV12-5, TRBV6-7, PRSS59P, TBC1D19, TRAJ7, TRAJ22, IGHVIII-44, GJB6, IGHV3-37, TRBV3-2, TRBV5-6, CCR9, E2F2, RP11-311H10.7, GRAP2, ARL5C, TRBV6-5, ELFN2, TRBV4-3, TRBV13, CAMK4, TRBV1, ZNRF1,
TERT, TRBV20-1, CD38, GS1-111G14.1, RP11-666F17.2, TRAJ34, TRBV12-3, TRBV4-2, MALRD1, H3C4, TRAJ26, DRP2, TRBV8-2, TRBV5-5, SMPD3, THEMIS, IKZF2, LCT, LDLRAD4, VDAC1P13, PTP4A2, TRAJ28, TRAJ51, PTGDR2, SNRPFP2,
CD8B, H2BC13, H2BC7, PAFAH2, H2BC26, TRAJ20, TRBV6-2, FBXL12, H2BC9, TET1, PCSK5, AL109927.1, H2BC12L, BAHCC1, TRBV7-4, TRAJ57, NLGN4X, H2BC17, ABTB3, ABCG4, H2AC8, SOX4, RAG1, H3C10, TRAJ42,
TLL2, VIPR2, GSE1, TRBV9, CHD1, H2BC5, H2AC14, ADGRB2, AC006994.1, SSTR3, H2BC12, MKI67, FAM238B, TRAJ45, HSPA8P3, IGHV3-42, MCPH1, TRAJ14, H2AC16, RP11-404O13.4, ZNF496, TRAJ6, TMPO, HNRNPA3P11, H2AC20,
H2BC6, CDK6, TRBV6-6, TRPV6, NEIL3, RNASEH2B, RP11-17E4.1, TRAJ39, TRAJ23, UHRF1, DGKA, OR10K1, MDM4, TRAJ18, H2BC4, OR10R3P, ITPR2, AL034550.1, NFATC3, HSPA8P20, H2BC15, TRBV7-8, TCF7, HNRNPA1P62, KRT17P1,
RP3-384D21.2, RP11-16L9.1, SNRPGP18, NAT14, LETM1, TRAJ33, CDR1, RP11-127H13.1, CCR12P, CIB2, IRX1, TTK, OR10R2, IRS1, H3C15, H3C14, H2BC10, ST3GAL6, MSI2, TRAV26-2, TRBV6-1, TRBV10-3, CD3G, ANAPC1P1, TRAJ43,
HAO2, MAL, ANKRD18EP, PAX9, TRAV41, RP11-12A20.4, RP11-723O4.6, RP11-126O22.8, NPY, TRAJ31, YBX1P3, TBATA, RP11-764I5.1, TRBJ1-5, LDHAP2, SH3TC1, PPP1R1C, TRAJ1, SLC18A2, CENPV, MOB1B, H3C11, IL36A, KLC2, RP6-24A23.6,
TRAJ48, TRAJ52, SALL2, IGHV3-35, TRAV40, GCNT4, TRAJ27, RPTOR, PELI2, HDAC7, PLXDC1, IGLL1, RP11-219A15.1, ASPM, H3C7, RP11-524C21.1, KANSL1L, H2BC3, H4C1, H1-10, AXIN2, LMO7, H2AC19, NUCB2, EDEM1,
RP11-1252D15.1, SLC9C1, NUP214, PRR13P2, RP11-757H14.2, TRAC, FAM163A, RPL35AP18, GULOP, CEP70, LAT, RP11-1396O13.1, GFI1, TRAJ59, RETNLB, CCL25, STOX1, NSD2, RP11-1023L17.1, H2AC13, ODF2, ATP6V1G1P6, RP11-670E13.3, SCN3A, SEPTIN14P12
